Organism: Homo sapiens
Source: Harmonizome dataset TISSUES Text-mining Tissue Protein Expression Evidence Scores
Set type: tissue
Association: protein-tissue associations from automated text-mining of biomedical literature
Measurement: association by text-mining

Genes (169):
IL4I1, PLA2G1B, PLA2G2A, VIT, LTA4H, LINC01587, KNG1, PLA2G2D, NT5E, F2, CHRNA4, KCNA2, LATS1, CLPS, SRPX2, PLA2G10, F5, KCNA1, ASPH, VWF, LMBRD1, ACHE, ITGA2B, CSN1S1, KCNA6,
ADSL, ENPP3, KCNA7, ADAM2, CALML6, ASIC1, CD63, SPATA1, PLA2G6, PATE2, COX5A, F10, PLA2R1, SCN3A, LAP3, SCN8A, AGK, NGF, MMP25, CPA4, SERPINC1, ARHGEF9, PALLD, SCN4A, CPA3,
SERPINA12, FN1, PLG, VMAC, SERPINA4, F3, POLD1, CAT, ITGA2, GP6, NPPC, MGAM, F9, CTSC, TRPV1, SACK1D, ACE, BOP1, ZFYVE9, NAV1, MED4, IDH3G, IGHV3-30, LEMD1, C4A,
KDR, IDH3A, ALB, CILK1, SHPK, LACRT, IDH3B, DPP4, KCNN4, KLKB1, KCNC1, COLEC10, HCCAT5, HELZ, VEGFA, STING1, SEBOX, TPT1, NPS, ENPEP, CRISP3, CACNA1D, ALPG, ALPL, CDIPT,
ALPP, MTX2, HLA-DQB1, KCNA5, BPI, ZMPSTE24, CTRL, SAMD11, SCN2A, HAUS3, SERPINB8, PLAC8, PLCG2, PRSS58, P4HB, ENPP1, IL5RA, ASPN, THOP1, CHPF, TES, DEGS1, KCNH6, CD59, ANXA4,
HOXD12, FLT1, CLEC12A, AKTIP, A1BG, RAD17, GABRD, PIGY, TREH, WDFY2, ACP3, DTX1, PRKCZ, KCNA4, RAET1E, GGCX, ADAM23, MINK1, MFF, ENPP2, INS, QPCT, KCNC2, WDR11, LBR,
SERPINF2, NPPB, MATN3, DHRS2, SERPINB1, KIN, GDF15, LDB1, STATH, CACNA1B, ADAM22, GOT1, HYAL1, VIP, ACO2, C5, NMUR2, FBLN2, KLRC3

Set: venom
Poisonous matter normally secreted by some animals (as snakes, scorpions, or bees) and transmitted to prey or an enemy chiefly by biting or stinging; broadly: material that is poisonous. (BRENDA Tissue and Enzyme Source Ontology, BTO_0001439)
